# PD086247

Organism: Homo sapiens
Source: Probes & Drugs

Targets (9):
- CYP21A2 (cytochrome P450 family 21 subfamily A member 2): biochemical pActivity 5.18
- CYP2A2: biochemical pActivity 6.14
- CYP11B1 (cytochrome P450 family 11 subfamily B member 1): biochemical pActivity 6.87
- CYP51A1 (cytochrome P450 family 51 subfamily A member 1): biochemical pActivity 5.86
- CYP7A1 (cytochrome P450 family 7 subfamily A member 1): biochemical pActivity 5.9
- CYP11A1 (cytochrome P450 family 11 subfamily A member 1): biochemical pActivity 5.41
- CYP19A1 (cytochrome P450 family 19 subfamily A member 1): biochemical pActivity 4.42
- CYP3A4 (cytochrome P450 family 3 subfamily A member 4): biochemical pActivity 6.05
- CYP2C11: biochemical pActivity 4.69
